GO term: regulation of cell fate specification
Species: Dictyostelium discoideum
Database: Gene Ontology annotations
Description: Any process that mediates the adoption of a specific fate by a cell.
Identifier: GO:0042659
Parent terms: is a regulation of cell fate commitment
Regulates: regulates cell fate specification
Aspect: biological process
Evidence codes: IMP mutant phenotype

Genes annotated directly (2):
- pyk4 (CZAK family protein kinase): involved in, IMP (occurs in DDANAT:0000086) PMID:21205787
- zakA (CZAK family protein kinase): involved in, IMP (occurs in DDANAT:0000086) PMID:21205787
